PMC9375433-13073 2022 1089 MOESM5 ESM.xlsx-up-regulated genes-Table S5 Differentially Expressed Genes Between siAKR1B1 And NC Samples Up Regulated Genes In siAKR1B1 Samples
Homo sapiens, Enrichr library Rummagene signatures

Study: PMC9375433
Set type: gene sets mined from supplementary tables of open-access papers
Resource: https://rummagene.com/

Labelled up (143):
- ACP3 (acid phosphatase 3)
- ACVR1C (activin A receptor type 1C)
- AMOTL1 (angiomotin like 1)
- AQP3 (aquaporin 3 (Gill blood group))
- ARHGAP18 (Rho GTPase activating protein 18)
- BCAS1 (brain enriched myelin associated protein 1)
- BDH2 (3-hydroxybutyrate dehydrogenase 2)
- BFSP1 (beaded filament structural protein 1)
- BICD2 (BICD cargo adaptor 2)
- CACNG4 (calcium voltage-gated channel auxiliary subunit gamma 4)
- CASP7 (caspase 7)
- CCDC32 (coiled-coil domain containing 32)
- CD164 (CD164 molecule)
- CEACAM1 (CEA cell adhesion molecule 1)
- CEACAM5 (CEA cell adhesion molecule 5)
- CEACAM6 (CEA cell adhesion molecule 6)
- CEACAM7 (CEA cell adhesion molecule 7)
- CEBPD (CCAAT enhancer binding protein delta)
- CHMP6 (charged multivesicular body protein 6)
- CHST14 (carbohydrate sulfotransferase 14)
- CIRSR (corepressor of RBPJ and splicing regulator)
- CLEC7A (C-type lectin domain containing 7A)
- CLIP1 (CAP-Gly domain containing linker protein 1)
- COL5A2 (collagen type V alpha 2 chain)
- COLEC11 (collectin subfamily member 11)
- CPM (carboxypeptidase M)
- CTPS2 (CTP synthase 2)
- CTSB (cathepsin B)
- CTTN (cortactin)
- CYP1B1 (cytochrome P450 family 1 subfamily B member 1)
- DBP (D-box binding PAR bZIP transcription factor)
- DDAH1 (dimethylarginine dimethylaminohydrolase 1)
- DDAH2 (DDAH family member 2, ADMA-independent)
- DENND1B (DENN domain containing 1B)
- DENND3 (DENN domain containing 3)
- DNAJC6 (DnaJ heat shock protein family (Hsp40) member C6)
- DOT1L (DOT1 like histone lysine methyltransferase)
- DZIP3 (DAZ interacting zinc finger protein 3)
- ELF3 (E74 like ETS transcription factor 3)
- ELFN2 (extracellular leucine rich repeat and fibronectin type III domain containing 2)
- ENPP5 (ectonucleotide pyrophosphatase/phosphodiesterase family member 5)
- ENSA (endosulfine alpha)
- EPB41L1 (erythrocyte membrane protein band 4.1 like 1)
- FAM114A1 (family with sequence similarity 114 member A1)
- FBXL17 (F-box and leucine rich repeat protein 17)
- FILIP1L (filamin A interacting protein 1 like)
- FOXP4 (forkhead box P4)
- G3BP2 (G3BP stress granule assembly factor 2)
- GATM (glycine amidinotransferase)
- GNPDA1 (glucosamine-6-phosphate deaminase 1)
- GOLGA2 (golgin A2)
- GPNMB (glycoprotein nmb)
- H2BC5 (H2B clustered histone 5)
- HABP4 (hyaluronan binding protein 4)
- HSDL2 (hydroxysteroid dehydrogenase like 2)
- IFT27 (intraflagellar transport 27)
- INSIG1 (insulin induced gene 1)
- ISCA1 (iron-sulfur cluster assembly 1)
- KDM2A (lysine demethylase 2A)
- KRT4 (keratin 4)
- LAMA4 (laminin subunit alpha 4)
- LIPH (lipase H)
- LMTK3 (lemur tail kinase 3)
- LONP2 (lon peptidase 2, peroxisomal)
- MAML2 (mastermind like transcriptional coactivator 2)
- MAZ (MYC associated zinc finger protein)
- ME1 (malic enzyme 1)
- MESD (mesoderm development LRP chaperone)
- MEX3D (mex-3 RNA binding family member D)
- MPP7 (MAGUK p55 scaffold protein 7)
- MPZL2 (myelin protein zero like 2)
- MPZL3 (myelin protein zero like 3)
- MRFAP1 (Morf4 family associated protein 1)
- MRFAP1L1 (Morf4 family associated protein 1 like 1)
- MTRES1 (mitochondrial transcription rescue factor 1)
- MUC1 (mucin 1, cell surface associated)
- NAALADL2 (N-acetylated alpha-linked acidic dipeptidase like 2)
- NEDD9 (neural precursor cell expressed, developmentally down-regulated 9)
- NEFH (neurofilament heavy chain)
- NES (nestin)
- NHLRC3 (NHL repeat containing 3)
- NHSL3 (NHS like 3)
- NIPSNAP1 (nipsnap homolog 1)
- NOLC1 (nucleolar and coiled-body phosphoprotein 1)
- NTN4 (netrin 4)
- OGFR (opioid growth factor receptor)
- PAFAH1B2 (platelet activating factor acetylhydrolase 1b catalytic subunit 2)
- PELI1 (pellino E3 ubiquitin protein ligase 1)
- PER3 (period circadian regulator 3)
- PERP (p53 apoptosis effector related to PMP22)
- PGGHG (protein-glucosylgalactosylhydroxylysine glucosidase)
- PGM2L1 (phosphoglucomutase 2 like 1)
- PLA2G12A (phospholipase A2 group XIIA)
- PLEKHA1 (pleckstrin homology domain containing A1)
- PLEKHA7 (pleckstrin homology domain containing A7)
- PPARG (peroxisome proliferator activated receptor gamma)
- PPP1R14B (protein phosphatase 1 regulatory inhibitor subunit 14B)
- PPP1R3C (protein phosphatase 1 regulatory subunit 3C)
- PRDX4 (peroxiredoxin 4)
- PRMT6 (protein arginine methyltransferase 6)
- PSG1 (pregnancy specific beta-1-glycoprotein 1)
- PSG3 (pregnancy specific beta-1-glycoprotein 3)
- PSG4 (pregnancy specific beta-1-glycoprotein 4)
- PSG6 (pregnancy specific beta-1-glycoprotein 6)
- PSG7 (pregnancy specific beta-1-glycoprotein 7)
- PSG8 (pregnancy specific beta-1-glycoprotein 8)
- PSG9 (pregnancy specific beta-1-glycoprotein 9)
- PTER (phosphotriesterase related)
- RAC1 (Rac family small GTPase 1)
- RAD23A (RAD23 nucleotide excision repair protein A)
- RBM47 (RNA binding motif protein 47)
- RCC1L (RCC1 like)
- RNF170 (ring finger protein 170)
- RPS6KA3 (ribosomal protein S6 kinase A3)
- SAT1 (spermidine/spermine N1-acetyltransferase 1)
- SDC4 (syndecan 4)
- SHLD2 (shieldin complex subunit 2)
- SIRT5 (sirtuin 5)
- SKA2 (spindle and kinetochore associated complex subunit 2)
- SMIM14 (small integral membrane protein 14)
- SNUPN (snurportin 1)
- SPTBN2 (spectrin beta, non-erythrocytic 2)
- STAT4 (signal transducer and activator of transcription 4)
- STX12 (syntaxin 12)
- SYTL5 (synaptotagmin like 5)
- TEF (TEF transcription factor, PAR bZIP family member)
- THAP12 (THAP domain containing 12)
- TMEM141 (transmembrane protein 141)
- TOMM22 (translocase of outer mitochondrial membrane 22)
- TPM4 (tropomyosin 4)
- TRIB1 (tribbles pseudokinase 1)
- TRPS1 (transcriptional repressor GATA binding 1)
- YWHAG (tyrosine 3-monooxygenase/tryptophan 5-monooxygenase activation protein gamma)
- ZBTB4 (zinc finger and BTB domain containing 4)
- ZC3H4 (zinc finger CCCH-type containing 4)
- ZCCHC3 (zinc finger CCHC-type containing 3)
- ZFYVE21 (zinc finger FYVE-type containing 21)
- ZNF12 (zinc finger protein 12)
- ZNF629 (zinc finger protein 629)
- ZNF652 (zinc finger protein 652)
- ZNF664 (zinc finger protein 664)
- ZSCAN29 (zinc finger and SCAN domain containing 29)
- ZW10 (zw10 kinetochore protein)
